GO term: CMP-N-acetylneuraminate metabolic process
Species: Mus musculus
Database: Gene Ontology annotations
Description: The chemical reactions and pathways involving CMP-N-acetylneuraminate, a substance composed of 5-(acetylamino)-3,5-dideoxy-D-glycero-D-galacto-non-3-ulosonic acid in glycosidic linkage with cytidine monophosphate.
Identifier: GO:0046381
Synonyms: CMP-N-acetylneuraminate metabolism
Parent terms: is a nucleotide-sugar metabolic process
Child terms with annotated genes: CMP-N-acetylneuraminate biosynthetic process (4)
Aspect: biological process
Evidence codes: IBA biological aspect of ancestor; IDA direct assay

Genes annotated directly (1):
- Cmah (cytidine monophospho-N-acetylneuraminic acid hydroxylase): acts upstream of or within, IDA PMID:7608218 | involved in, IBA

Further genes annotated to more specific terms (4):
Nans Nanp Cmas Gne
